# increased 3' overhang single-stranded DNA endodeoxyribonuclease activity

Organism: Schizosaccharomyces pombe
Source: PomBase single-locus phenotype annotations

A molecular function phenotype in which the observed rate of 3' overhang single-stranded DNA endodeoxyribonuclease activity is increased.

Genes whose perturbation gives this phenotype (3):
- pxd1 (protein Pdx1): pxd1-PIP5A (amino_acid_mutation, Not assayed or wild type, Enzyme assay data) PMID:32692737
- pcn1 (DNA polymerase delta processivity factor): pcn1-11 (amino_acid_mutation, Not assayed or wild type, Enzyme assay data) PMID:32692737
- cdt2 (WD repeat protein Cdt2): cdt2delta (deletion, Enzyme assay data) PMID:32692737

Identifier: FYPO:0007456
Parent terms: is a increased catalytic activity
